Organism: Homo sapiens
Source: Enrichr library Enrichr Users Contributed Lists 2020
Set type: gene lists contributed by users
Resource: https://maayanlab.cloud/Enrichr

Genes (610):
CADM1, S100A16, IRF8, RHOBTB1, ANGPT4, COL12A1, MGLL, ESR1, HMGCS2, GABRA4, GLCCI1, EFNB1, PAK1, GDNF, TGFB2, UPRT, PON3, C1QTNF1, SERPINI1, ANKRD1, PPL, TMEM182, MYLK3, RNF144A, NRG1,
MGAT4A, FGA, TCF23, ESM1, FILIP1, SRRM4, TDRKH, CHKA, PDE4D, PTGER2, TSHZ2, ABCA1, AKAP6, PDGFRB, RBFOX1, TLE4, ARRB1, MYCLP1, TMEM132E, CORO2B, RAB3C, KLHL30, HS3ST6, HEXIM1, NAMPT,
LCN2, PLOD2, PLEKHH2, VANGL2, RAPH1, SLC25A37, SEMA3E, KIF12, CNTNAP2, MMP16, LAMC3, FGFBP1, C1QTNF7, KYNU, RGS5, RET, EPHX1, GDF6, ST6GALNAC6, CDH6, FAT4, TNFRSF18, PROM1, ST6GAL1, MGP,
UGT3A2, DOCK5, NTRK2, ASTN2, ELMO2, FGF2, CTSS, MMP13, SNX31, RDH16, MAGI2, SEMA5A, GFPT2, SLC26A7, CDR2, OGN, CCDC117, TPRA1, MAST4, LAMC2, PROC, PRELP, CPE, UCP2, LRTM2,
LYSMD2, NKAIN2, NTNG2, SPATS2L, CTTNBP2, CYP1B1, ACKR2, COL5A3, SEC23B, RGS4, LMNTD1, VTCN1, PTPN14, ELMO1, DCN, RIN2, ARL4D, FGF1, NAB2, TOP2A, RASGRP3, FBLN7, IMPDH1, PGF, CD93,
CCDC68, FBLIM1, ADAMTS1, CD248, FSTL1, TMEM164, HOXB9, PLEKHA5, SNX29P2, HAVCR1, EDN1, MKI67, LMTK3, ACSL6, HSD11B1, EFEMP1, OPTN, BMPR1B, TJP1, EFNB2, TGFB3, RHOD, ICAM1, YPEL2, FAM171B,
CDADC1, NGF, C7, CDH11, WIF1, MMP2, USP46, FA2H, RAB3B, GABPB2, TNN, ART3, SLC31A2, DLC1, PKIA, UGT3A1, SPG11, CAMKK1, PTGIS, ANPEP, PARP8, CPA3, GSN, CAPN3, ST3GAL6,
ADGRE1, ITGB6, FXYD6, SULF2, LGALS3, COL6A1, GPR176, PRR15, CERS6, IGFBP3, CXCL10, PARD3B, COL8A1, AOC1, SYNE1, HS6ST2, SLC38A4, TRIM46, MARK1, ITGA3, WASF3, PRKCI, DZIP1L, ANO1, C1QC,
ALAS1, CLDN5, RPS16, SLC41A2, SYNM, DISP1, CCDC88C, MYOM2, NGB, DYNLL2, SYT9, GGT5, TRIM58, RIMS2, C1QB, ANXA3, HSD17B11, PEG3, PAG1, TMOD2, SLIT3, LCTL, FREM2, PCGF5, EFHD2,
LAMA1, ATF3, SMOC2, TAGLN, DOCK4, ANTXR2, LRP4, NCAM1, CDC42EP3, MYCL, SEMA6C, CENPF, ARFGEF3, GBP2, PERP, CLIC5, INPP4A, DKK2, CCBE1, ADAMTS17, PCSK6, GHR, FILIP1L, PLVAP, THSD7A,
PRUNE2, TNFSF10, FREM1, PIK3R1, SAMD5, CD44, KRT80, RHBDL3, SEC24D, METRNL, LRRC49, ADCY1, LRCH1, TMEM108, MAMLD1, MALT1, WT1, COL6A6, RDH10, VEGFC, MYH11, VEPH1, ADGRL3, ELF4, TSPAN13,
P2RX1, DPP4, KDR, AIF1L, IFIT3, ZMAT4, ANGPTL2, CMTM7, RASL12, DESI1, EPHA6, CCL2, LYPD6B, SNX29, AIFM3, GBP3, WWC1, GRIP1, E2F1, TMEM176B, ABRA, PTCH1, MPEG1, COL14A1, RAD21,
RALGDS, MRPL12, FN1, BRSK2, NRXN3, ADAMTS16, ENPEP, ELMOD1, HNRNPA3, NELL2, HRH2, ACSL4, GDF11, PDLIM7, TPPP, PRDM1, TMEM37, PHACTR2, THBS1, ITGA11, DLL4, NECTIN4, CDC42SE2, TNNT2, SIVA1,
ABCA2, ARHGAP20, ARHGEF18, PCNA, MRC1, TSPAN15, SLC6A6, STAC, CDKN2B, CXCR4, GPKOW, SLC39A8, AMPH, FADS2, RERG, SCN2B, FLRT2, ADAM22, TRIB2, HSPA12A, MMP27, SPON2, MASP2, ROBO3, C1QA,
GBX1, PANK1, AGT, ALDH1A2, LRRC17, HSPH1, SEMA3A, SULF1, NEBL, FBN1, SLC37A2, SNED1, CRNKL1, EGR1, JMJD7, PLA2G7, SLCO4A1, NEK1, RNF145, KLHDC3, FBLN5, STK26, CDH13, PPP1R14A, BAMBI,
PRSS23, HNF1B, ATP8B1, MYOM1, WNT7B, EML2, ANXA4, LGALS1, MYH10, BOK, SYNPO2, ABCA5, ABCA6, TMOD3, ANP32E, CACNB3, PRRG4, GREB1L, SP6, PTPRO, ATP8A1, MTCL1, DUSP15, SCX, BEND4,
TSPAN2, AQP2, MAN1A2, PLAT, DLK2, PAX2, GPT2, COL6A2, SEMA3B, SAT1, SLCO2A1, GLIS3, ANKDD1B, TBX3, TGFA, PELI3, APLN, LRRC1, PTGDR2, CCR2, ZBTB7C, ARHGEF26, HOXC6, MAML3, NLRC5,
PPFIBP2, PTGS2, RHOJ, PARP4, LAD1, CD55, SOST, PLCE1, SLC22A13, SCEL, CCDC3, PTPRQ, TCF21, LOXL1, TFEC, IQGAP2, PHKA2, NCAPD2, GADD45B, SLC13A1, FNBP1L, EPB41L1, AQP1, SOAT1, CLDN1,
DTX3, COL1A1, FAM81A, MME, R3HDML, FGG, HEY2, KLHL6, MYO5B, CELF2, CSRP1, CBLN4, RUNX1, PHACTR4, FST, FYN, FNDC5, CP, PODXL, LGALSL, CNDP2, GPC3, CLIC3, RARRES1, DPYSL2,
KCND3, TLR5, GAS7, CDC14A, SACK1G, CCND2, HECW2, AK1, GGT6, DNASE1L1, C3, ATP2A3, EDNRB, CXCL2, POSTN, WDFY4, NHS, CXCL14, LOXL2, YWHAG, SOX8, COL3A1, ERRFI1, NPHS1, NFKBIZ,
FMNL2, SLC27A3, HPCA, GDF5, HPD, NCF2, CAP2, CDKN2A, CYP2S1, TGFBR3, FAM20C, VEGFA, SLC1A2, MMP10, LUZP2, PLCB2, NCK2, PAX8, BCAM, ACTN1, SLC6A18, CDON, LSM14A, APOE, TRIL,
MYOF, CPNE7, FUS, EPHB1, LYPD6, CARNS1, MCC, SMYD1, NDE1, SDC1, CXCL3, CSNK1A1, UBA52, SNCAIP, PLAU, CIITA, PIK3CD, IL15RA, TLR7, LARS2, CPNE4, ARHGEF5, STEAP3, FXYD6P3, PDE4B,
RASSF2, PTPRK, ROBO2, ABR, SAMD12, ARHGAP28, SOCS2, IL1R1, EPN3, ARHGAP22, CXCL13, LMOD1, ADAM12, EHHADH, LINGO2, ACTA2, DLGAP1, ENO3, ITPR3, USP13, UTRN, VEGFD, MTHFR, CXCL1, TNFRSF19,
EPS8, TMC7, TNC, ANKRD63, KCNC3, SNRK, MC4R, GBP1, CCDC92, KIRREL2, TM4SF1, KCNG2, PARM1, CEP85L, PDLIM1, NTRK3, SEMA3G, TET1, LTBP2, ITIH5, MAPT, GOLM1, TMEM54, ARHGDIB, SHISA3,
APLNR, CCNB1IP1, RBMS2, CD74, CHML, ASTN1, PALM3, CLEC10A, PKNOX2, ABLIM3

Set: Differentially expressed WT1 and WT1 KO mice 12 weeks.
